body wall muscle sarcomere morphology variant WBPhenotype:0001889
Caenorhabditis elegans, WormEnrichr library RNAi Phenotypes WormBase 2018

Set type: genes associated with a phenotype

Genes (117):
unc-62, atn-1, unc-97, eat-6, pab-1, unc-61, unc-26, clp-7, unc-32, fln-2, unc-112, ppk-1, sti-1, cst-1, elp-1, unc-130, cst-2, uig-1, Y1A5A.1, let-60, rol-3, pcyt-1, F32F2.4, clp-3, rho-1,
pat-2, tra-3, ahsa-1, fem-2, act-3, unc-120, sqt-3, egl-19, daf-18, asfl-1, phaf-1, act-2, deb-1, pat-4, unc-52, mup-4, pad-2, cdc-42, egl-20, unc-60, dep-1, crt-1, spv-1, unc-84, unc-43,
unc-59, ttll-12, ifa-3, erm-1, lev-10, F22B5.10, eat-18, unc-82, ptpn-22, tns-1, act-4, vav-1, unc-15, bre-1, dim-1, akt-1, clp-1, unc-89, unc-40, egl-27, unc-85, unc-46, mua-6, abi-1, apy-1,
sdn-1, unc-103, daf-41, clp-6, dyn-1, C47B2.2, pyk-2, egl-3, act-1, unc-78, mpk-1, cnt-1, unc-96, unc-49, pat-3, plc-3, itr-1, sem-5, pat-6, unc-87, ptp-1, unc-71, mup-2, clp-4, act-5,
ifa-1, unc-73, gap-2, pxl-1, unc-5, ina-1, vab-10, arx-4, unc-22, hgo-1, gldi-9, F22F7.7, arf-1, tln-1, lin-29, unc-98, zyx-1
